Organism: Homo sapiens
Source: ChEA3 tissue library, other lower GI
Content: genes co-expressed with the factor in samples of this tissue

Co-expressed genes (300):
GPS2, DYNC1I2, SH2D3A, SELENOS, LTBR, NMT1, DDX27, SNRNP35, GATD1, NKAP, SYF2, TRIM73, CFDP1, ATP5ME, EIF5B, CMB9-22P13.1, UPF2, TMEM134, TSLIG3C, CMTM7, ZRSR2, DUSP23, ABCF1, EIF4E2, SYAP1,
LARP1B, NHERF2, RP11-566K19.12, TBX6, PHKG1, GADD45GIP1, NUPR1, NRDE2, CDK11B, PFDN1, SMARCA4, HNRNPM, RAB13, PRRG3, KNOP1, PPP1R13L, C1orf35, PMS2P1, CTRC, CTC-479C5.12, CHST12, DPP9, CIAO3, SNX22, SURF6,
TRAPPC5, BRD4, MRPL41, CICP27, TRIM72, ERICH1, TMA7, HM13, NEK8, GPAA1P2, CWC25, PIDD1, FRG1HP, CLPTM1L, AC069542.1, NDUFV3, DOCK8-AS1, STUB1, EIF2S2, DFFA, C15orf40, CCDC174, EDF1, CDK11A, CDK2AP2,
HSF1, POLR1C, PLAAT3, MPHOSPH8, ANKRD11, WDR70, MRNIP, TCF25, ECI1, NANOG, AC073065.3, MESD, TUBGCP2, FAM133B, DENND6B, RP5-1187M17.10, POLR1G, GPX4, ZDHHC24, GARRE1, NSRP1, PET100, CSTB, PI4KB, GBP1P1,
BRD3, PALM3, ABHD11, LYPLA2, SNRNP27, ORC6, OST4, DYNLRB1, METAP2, TBCA, WHAMM, COX20, TMCO1, FKBP2, CARD14, TSPAN1, UQCRQ, E4F1, MIF, PDAP1, CWF19L2, SLPI, RIPPLY3, MTG2, TSPAN15,
CARHSP1, CACNA1A, AC025335.1, VPS28, IRX3, LRTOMT, EMC3, SLC35E3, NDUFA3, UQCR10, NFIC, COX5B, MT2A, OTUB1, NARF, U47924.6, MTRNR2L4, RAD9A, LDLRAD2, JPT1, ID1, TMEM258, POLR2J3, CRIP2, ZNF556,
IWS1, MAPK9, NEIL1, MMACHC, CABP4, U2AF1L4, KCNK6, UBXN11, SCAMP4, ZCCHC17, METTL21A, MPLKIP, SLC25A39, TANGO2, GEMIN6, FRG1, CPTP, CEP104, EMX2, HSPBP1, CIRSR, CHMP2A, HEPACAM, ZC3H12D, MTATP6P1,
SIGIRR, GTF2F1, BORCS8, PHACTR4, STPG1, ZMYND8, TLCD2, MMP24OS, YIPF4, ZBTB8B, COX7A2, DYNC2I1, PSENEN, YIPF2, HEBP2, DALRD3, RPL36AL, DIPK1B, DESI1, RPP38, RSRC1, SPRYD4, CFHR1, MED19, ORAI2,
CLN3, TRUB2, EIF3J, SPN, GNPTG, KDM4B, TMEM156, SERINC2, MRPS15, INO80B, COPE, TCF23, NUDC, ORMDL2, RBM10, POLR2I, APBA3, LA16C-431H6.6, GOLGA2, SERF2, H2AJ, FAM131A, ATP5IF1, MGST3, AP1M1,
TOM1, E2F3P2, ATP5F1D, EPS8L1, FAU, KRTCAP2, COQ4, YTHDC1, CCDC107, EIF1, KRT7, HMGB1P5, SSU72, RALY, MIEN1, CWC15, MPST, YPEL3, WDR13, PLAAT4, ZNHIT1, GPX1, AC110926.4, C2CD4B, HSPA4L,
RP11-331G2.6, ZNF500, ZNF383, EIF3CL, CASTOR1, SFSWAP, MITD1, RP11-570L14.1, UQCR11, GDPGP1, PHYHD1, C19orf25, PRPF6, METTL26, MFSD12, CERS5, OPA3, CTDNEP1, MTDH, DNAAF1, PNPT1, P2RY11, SOX4, PLPP2, SEM1,
CEBPZ, ARPC1B, AIRIM, TMEM219, ZNF7, FAM50A, ASPSCR1, RPL38, MEMO1, NDUFC1, HOXB6, MRPS17, RP11-124D2.7, COX4I1, SH3BGRL3, GPAA1P1, FTLP6, RDH13, DDX51, C4BPA, PPP1R14B, ATP5F1E, NDUFV2, CETN2, ZNF554

Transcription factor: ZNF688 (zinc finger protein 688)
